# Tarlov cyst

Organism: Homo sapiens
Source: Human Phenotype Ontology gene annotations

A cerebrospinal fluid-filled nerve root cyst most often localized in the sacral spine.

Genes with this phenotype in their diseases (2):
- LARS2 (leucyl-tRNA synthetase 2, mitochondrial): Perrault syndrome 4 (OMIM:615300, 1/17)
- TGFB2 (transforming growth factor beta 2): Loeys-Dietz syndrome 4 (OMIM:614816, 3/5)

Identifier: HP:0025643
Synonyms: Perineural cyst
Parent terms: is a Central nervous system cyst
